PMC8481886-Table 1.xlsx-A subsets-UC MSC Bone Marrow MSC Adipose Tissue MSC MSC
Homo sapiens, Enrichr library Rummagene transcription factors

Study: PMC8481886
Set type: gene sets mined from supplementary tables of open-access papers
Resource: https://rummagene.com/

Genes (28):
ALPK1, CBX7, COXFA4L2, CPEB1, CPNE8, CSMD2, DEPTOR, EMX2, FBLN7, GPC4, HOXB5, HSPG2, IRAK3, KCNJ8, LAMC2, LARGE1, MILR1, MR1, PI16, PIGZ, PLPP7, SAMD9L, SCP2, SLC15A3, SLC49A3,
STAT5A, STXBP6, TNFSF4
